peroxynitrite isomerase activity
Sus scrofa, Gene Ontology annotations

Catalysis of the reaction: peroxynitrite = nitrate.

Identifier: GO:0062213
Parent terms: is a isomerase activity
Aspect: molecular function
Evidence codes: IEA electronic annotation

Genes annotated directly (1):
- THAP4 (THAP domain containing 4): enables, IEA
